Organism: Homo sapiens
Source: GeneSigDB
Tissue: Endometrial
Study organism: Human
Platform: Custom cDNA Array
Source paper: PMID 11325847, Table31

Genes (54):
- ADM (adrenomedullin)
- ATP5MC1 (ATP synthase membrane subunit c locus 1)
- ATP5ME (ATP synthase membrane subunit e)
- CCNB1 (cyclin B1)
- CKS2 (CDC28 protein kinase regulatory subunit 2)
- CNN3 (calponin 3)
- COX5A (cytochrome c oxidase subunit 5A)
- CRYBG1 (crystallin beta-gamma domain containing 1)
- CSRP1 (cysteine and glycine rich protein 1)
- CST6 (cystatin E/M)
- CYB561 (cytochrome b561)
- DRAP1 (DR1 associated protein 1)
- EBP (EBP cholestenol delta-isomerase)
- FGFR4 (fibroblast growth factor receptor 4)
- FOXM1 (forkhead box M1)
- GGT1 (gamma-glutamyltransferase 1)
- GMDS (GDP-mannose 4,6-dehydratase)
- GTF2A1 (general transcription factor IIA subunit 1)
- GYS1 (glycogen synthase 1)
- HEXB (hexosaminidase subunit beta)
- HGFAC (HGF activator)
- IFFO1 (intermediate filament family orphan 1)
- IFI30 (IFI30 lysosomal thiol reductase)
- IGFBP6 (insulin like growth factor binding protein 6)
- IL4R (interleukin 4 receptor)
- ISG15 (ISG15 ubiquitin like modifier)
- ITPR3 (inositol 1,4,5-trisphosphate receptor type 3)
- JUNB (JunB proto-oncogene, AP-1 transcription factor subunit)
- KRT19 (keratin 19)
- LAD1 (ladinin 1)
- MAD2L1 (mitotic arrest deficient 2 like 1)
- MAPKAPK3 (MAPK activated protein kinase 3)
- MPL (MPL proto-oncogene, thrombopoietin receptor)
- MVD (mevalonate diphosphate decarboxylase)
- MYBL2 (MYB proto-oncogene like 2)
- NDUFB3 (NADH:ubiquinone oxidoreductase subunit B3)
- NDUFC1 (NADH:ubiquinone oxidoreductase subunit C1)
- NDUFS3 (NADH:ubiquinone oxidoreductase core subunit S3)
- NEU1 (neuraminidase 1)
- NUDT1 (nudix hydrolase 1)
- PA2G4 (proliferation-associated 2G4)
- PABPC4 (poly(A) binding protein cytoplasmic 4)
- PCBP2 (poly(rC) binding protein 2)
- PGM1 (phosphoglucomutase 1)
- PLOD1 (procollagen-lysine,2-oxoglutarate 5-dioxygenase 1)
- POLD2 (DNA polymerase delta 2, accessory subunit)
- RCC1 (regulator of chromosome condensation 1)
- RRM1 (ribonucleotide reductase catalytic subunit M1)
- SLC20A1 (solute carrier family 20 member 1)
- SLC25A1 (solute carrier family 25 member 1)
- SNRPF (small nuclear ribonucleoprotein polypeptide F)
- SORD (sorbitol dehydrogenase)
- SREBF1 (sterol regulatory element binding transcription factor 1)
- TNFRSF14 (TNF receptor superfamily member 14)

Signature: Endometrial_Matsushima-Nishiu01_69genes
Table 3 Genes of down-regulated by PTEN transfer a Fold change represents a ratio of signal intensity (Cy3/Cy5). b Signal intensity is smaller than cut-off value. c GenBank accession no.
